promoter-specific chromatin binding
Homo sapiens, Gene Ontology annotations

Binding to a section of chromatin that is associated with gene promoter sequences of DNA.

Identifier: GO:1990841
Parent terms: is a chromatin binding
Aspect: molecular function
Evidence codes: IBA biological aspect of ancestor; IDA direct assay; IEA electronic annotation; IMP mutant phenotype; ISS sequence or structural similarity

Genes annotated directly (33):
- ATF2 (activating transcription factor 2): enables, IDA PMID:17267404; IEA
- ATF4 (activating transcription factor 4): enables, IDA PMID:17267404; IEA
- BMI1 (BMI1 proto-oncogene, polycomb ring finger): enables, IDA PMID:24623306; IBA; IEA
- DDX5 (DEAD-box helicase 5): enables, ISS
- DHX9 (DExH-box helicase 9): enables, IMP PMID:28221134
- DNMT1 (DNA methyltransferase 1): enables, IDA PMID:24623306
- E2F4 (E2F transcription factor 4): enables, IDA PMID:25100735
- EED (embryonic ectoderm development): contributes to, IEA
- EGR1 (early growth response 1): enables, IDA PMID:20363028
- EHMT2 (euchromatic histone lysine methyltransferase 2): enables, IDA PMID:23918802; IEA
- EZH2 (enhancer of zeste 2 polycomb repressive complex 2 subunit): contributes to, IEA | enables, IDA PMID:24623306
- GLI2 (GLI family zinc finger 2): enables, IDA PMID:26565916
- GTF2B (general transcription factor IIB): enables, IDA PMID:12931194; IDA PMID:24441171; IEA
- GTF2F1 (general transcription factor IIF subunit 1): enables, IDA PMID:24441171
- HNRNPU (heterogeneous nuclear ribonucleoprotein U): enables, ISS; IBA; IEA
- IKZF3 (IKAROS family zinc finger 3): enables, IDA (has input SIRT1) PMID:17646674
- KLF4 (KLF transcription factor 4): enables, IDA PMID:27907090
- NUP98 (nucleoporin 98 and 96 precursor): enables, IMP PMID:28221134
- POLR2A (RNA polymerase II subunit A): enables, IDA PMID:24441171
- PRDM15 (PR/SET domain 15): enables, ISS
- RBL1 (RB transcriptional corepressor like 1): enables, IDA PMID:25100735; IEA
- RBL2 (RB transcriptional corepressor like 2): enables, IDA PMID:25100735; IEA
- SETDB1 (SET domain bifurcated histone lysine methyltransferase 1): enables, IDA PMID:24623306; IEA
- STAT1 (signal transducer and activator of transcription 1): enables, IDA (part of cellular response to interferon-beta) PMID:26479788
- TAF10 (TATA-box binding protein associated factor 10): enables, IBA; IEA
- TP53 (tumor protein p53): enables, IDA (has input RFPL1; occurs in epithelial cell; has input CDKN1A; occurs in epithelial cell) PMID:20725088; IDA PMID:24356969; IDA PMID:24652652; IBA
- TP63 (tumor protein p63): enables, IBA; IEA
- TRIM28 (tripartite motif containing 28): enables, IDA PMID:24623306
- YY1 (YY1 transcription factor): contributes to, IEA
- ZC3H4 (zinc finger CCCH-type containing 4): enables, IDA PMID:33913806
- ZNF304 (zinc finger protein 304): enables, IDA PMID:24623306; IDA PMID:26081979
- ZNF683 (zinc finger protein 683): enables, ISS
- ZNF750 (zinc finger protein 750): enables, IDA PMID:27907090; IDA (part of regulation of transcription by RNA polymerase II; has input ELOVL7; has input DEGS2; has input DGAT2; has input ELOVL6) PMID:37115925; IBA

Genes annotated directly: enables, ISS; IEA (10):
- PRDM1 (PR/SET domain 1)
- FOXC1 (forkhead box C1)
- FOXC2 (forkhead box C2)
- MACROH2A1 (macroH2A.1 histone)
- ZNF609 (zinc finger protein 609)
- ISL1 (ISL LIM homeobox 1)
- KDM1A (lysine demethylase 1A)
- POU4F2 (POU class 4 homeobox 2)
- NIPBL (NIPBL cohesin loading factor)
- MYOD1 (myogenic differentiation 1)

Genes annotated directly: enables, IBA (7):
MORF4L1, MORF4L2, MSL3, MSL3B, PCGF1, PCGF2, TP73

Genes annotated directly: enables, IEA (31):
STAT5A, L3MBTL2, WDR13, FOXO4, SOX10, MECP2, KAT8, FOXO1, NDN, ERCC1, MED1, LHX3, ZIC3, PDX1, GADD45A, CTCF, SUZ12, NR3C1, NFE2L1, FOSL1, TCF7L2, ERCC4, IRF3, HNF1B, FOS,
HDAC1, ERCC3, NRL, SMAD3, SIRT1, CHD7
